Disease: melanoma (part 1 of 3)
Species: Homo sapiens
Database: Rat Genome Database disease ontology annotations
Description: A cell type cancer that has material basis in abnormally proliferating cells derives from melanocytes which are found in skin, the bowel and the eye.
Identifier: DOID:1909
Synonyms: Malignant Melanoma; malignant melanomas; Malignant Melanoma, Somatic; melanomas; naevocarcinoma
Parent terms: is a cell type cancer; is a Nevi and Melanomas
Child terms with annotated genes: melanoma and neural system tumor syndrome (1); amelanotic melanoma (1); uveal melanoma (831); familial melanoma (18); skin melanoma (61); Skin/Hair/Eye Pigmentation, Variation In, 3 (1); Experimental Melanoma (23); Melanoma-Pancreatic Cancer Syndrome (1)
Further genes annotated only to more specific terms: 423
Evidence codes: EXP inferred from experiment; IAGP association of genotype and phenotype; IDA direct assay; IEA electronic annotation; IEP expression pattern; IMP mutant phenotype; ISO sequence orthology; ISS sequence or structural similarity; TAS traceable author statement

Genes annotated directly (508):
- AARS2: IAGP from ClinVar PMID:25741868
- ABCB5: EXP from CTD PMID:15899824; IAGP from ClinVar
- ABCB6: IAGP from ClinVar; IAGP from ClinVar PMID:25741868
- ACD: IAGP from ClinVar PMID:28492532
- ACER3: EXP from CTD PMID:22535842; IAGP from ClinVar
- ACOT9: IAGP from ClinVar; IAGP from ClinVar PMID:25741868
- ACTG1: IAGP from ClinVar PMID:24033266
- ACTN4: IAGP from ClinVar; IAGP from ClinVar PMID:25741868
- ACVRL1 (activin A receptor like type 1): IAGP from ClinVar PMID:25741868
- ADAMTS20: EXP from CTD PMID:21559390; IAGP from ClinVar
- ADAMTS9: IAGP from ClinVar; IAGP from ClinVar PMID:25741868; IAGP from ClinVar PMID:28492532
- ADCY10: IAGP from ClinVar; IAGP from ClinVar PMID:25741868
- AGER: treatment, IMP PMID:15009731
- AKR1B10: EXP from CTD PMID:21499247
- ALDH18A1: IAGP from ClinVar PMID:25741868
- ALDH1A1: EXP from CTD PMID:31580832; IAGP from ClinVar
- ALDH1A3: EXP from CTD PMID:31580832
- ALDH7A1: IAGP from ClinVar; IAGP from ClinVar PMID:16199547
- ALS2: IAGP from ClinVar PMID:28492532
- AMIGO2: treatment, ISO PMID:26553931
- ANKRD11: IAGP from ClinVar PMID:25741868
- ANKRD26: IAGP from ClinVar PMID:25741868
- APEX1: EXP from CTD PMID:16373707; IAGP from ClinVar
- ARL2 (ARF like GTPase 2): EXP from CTD PMID:22535842
- ARL5B: EXP from CTD PMID:22535842
- ARNT: EXP from CTD PMID:21983785
- ARPC2: IAGP from ClinVar; IEP PMID:19332774
- ASF1A (anti-silencing function 1A histone chaperone): EXP from CTD PMID:22535842
- ASIP: EXP from CTD PMID:18488027
- ASS1: IMP PMID:12359751
- ATM: EXP from CTD PMID:21983787; IAGP from ClinVar PMID:10677309
- ATP13A2: IAGP from ClinVar; IAGP from ClinVar PMID:25741868
- ATP2C1: IAGP from ClinVar; IAGP from ClinVar PMID:10615129
- ATP7A: IAGP from ClinVar; IAGP from ClinVar PMID:25741868
- ATRN: IAGP from ClinVar; IAGP from ClinVar PMID:25741868
- ATRX: disease progression, IEP PMID:24468746
- AURKA: EXP from CTD PMID:22535842
- B3GAT3: IAGP from ClinVar; IAGP from ClinVar PMID:25741868
- BAP1: IAGP from ClinVar; IAGP from ClinVar PMID:28492532
- BATF2: EXP from CTD PMID:22535842
- BCL2: severity, IEP PMID:8783649
- BCL2L1: disease progression, IEP PMID:17384650
- BLK: IAGP from ClinVar PMID:16199547
- BMP4: susceptibility, IAGP PMID:19557432
- BRAF: EXP from CTD PMID:18421705; IAGP from ClinVar PMID:16439621; IAGP from ClinVar PMID:17551924; 8 more | onset, IAGP PMID:25623140 | treatment, IMP PMID:22319199
- BRCA2: IAGP from ClinVar; IAGP from ClinVar PMID:25741868 | susceptibility, IAGP PMID:18024013
- BRD2: IAGP from ClinVar; IAGP from ClinVar PMID:28492532; IEP PMID:23950209
- BRD4 (bromodomain containing 4): IAGP from ClinVar; IEP PMID:23950209
- BRIP1 (BRCA1 interacting DNA helicase 1): IAGP from ClinVar PMID:26315354
- BSG: EXP from CTD PMID:36574092; IAGP from ClinVar
- BZW1: EXP from CTD PMID:22535842; IAGP from ClinVar
- C11orf68 (chromosome 11 open reading frame 68): EXP from CTD PMID:22535842
- C3: IAGP from ClinVar | treatment, ISO PMID:17146472
- C6: IAGP from ClinVar PMID:16199547
- CA12: IAGP from ClinVar PMID:25741868
- CAPN1 (calpain 1): EXP from CTD PMID:22535842
- CARD9 (caspase recruitment domain family member 9): IAGP from ClinVar; IAGP from ClinVar PMID:25741868
- CASP10: EXP from CTD PMID:18563783
- CASP8 (caspase 8): EXP from CTD PMID:18563783
- CAT: IAGP from ClinVar; IDA PMID:9758419; ISO PMID:15224238
- CAV1: disease progression, IEP PMID:22134245
- CBS: EXP from CTD PMID:25205294
- CCDC63: EXP from CTD PMID:21499247; IAGP from ClinVar
- CCDC88C: IAGP from ClinVar; IAGP from ClinVar PMID:23042809
- CCNF (cyclin F): IAGP from ClinVar; IAGP from ClinVar PMID:25741868
- CD163L1: EXP from CTD PMID:22842228; IAGP from ClinVar
- CD274: EXP from CTD PMID:20143437
- CD33: IAGP from ClinVar; IAGP from ClinVar PMID:25741868
- CD40: IAGP from ClinVar | treatment, IMP PMID:17327609; ISO PMID:22421945
- CDC14A: IAGP from ClinVar; IAGP from ClinVar PMID:24033266
- CDC50B: EXP from CTD PMID:16778180
- CDK2: EXP from CTD PMID:21559390
- CDK4: IAGP from ClinVar PMID:11756559
- CDKN1A: IAGP from ClinVar; IEP PMID:22311377; IEP PMID:9194578
- CDKN1C: EXP from CTD PMID:17145863; IAGP from ClinVar
- CDKN2A: EXP from CTD PMID:24495407; IAGP from ClinVar; IAGP from ClinVar PMID:10389768; 11 more | susceptibility, IAGP PMID:9168184
- CEP104 (centrosomal protein 104): IAGP from ClinVar PMID:25741868
- CEP164: IAGP from ClinVar; IAGP from ClinVar PMID:25741868
- CFAP418: IAGP from ClinVar; IAGP from ClinVar PMID:28492532
- CHD1L: IAGP from ClinVar; IAGP from ClinVar PMID:28492532
- CHEK2: IAGP from ClinVar PMID:10617473
- CHI3L1: severity, IEP PMID:16456816
- CIB2: IAGP from ClinVar PMID:24033266
- CLCN2: IAGP from ClinVar PMID:25741868
- CLCN4: IAGP from ClinVar; IAGP from ClinVar PMID:25741868
- CLNS1A: EXP from CTD PMID:22535842
- CLTCL1: IAGP from ClinVar; IAGP from ClinVar PMID:22511880
- CLU: EXP from CTD PMID:15955107; IAGP from ClinVar
- CNNM1: EXP from CTD PMID:16778180
- COASY: IAGP from ClinVar; IAGP from ClinVar PMID:25741868
- COL11A1: IAGP from ClinVar; IAGP from ClinVar PMID:25073711
- COL1A2: IAGP from ClinVar; IAGP from ClinVar PMID:25741868
- COL2A1: EXP from CTD PMID:16778180; IAGP from ClinVar PMID:28492532
- COL3A1: IAGP from ClinVar; IAGP from ClinVar PMID:25741868
- COL4A1: IAGP from ClinVar; IAGP from ClinVar PMID:17078022; IAGP from ClinVar PMID:25741868
- COL6A1 (collagen type VI alpha 1 chain): IAGP from ClinVar; IAGP from ClinVar PMID:25741868
- COL6A2: IAGP from ClinVar; IAGP from ClinVar PMID:12840783; IAGP from ClinVar PMID:15689448; 1 more
- COL7A1: IAGP from ClinVar; IAGP from ClinVar PMID:19814614
- COL9A2: IAGP from ClinVar; IAGP from ClinVar PMID:28492532
- COQ9: IAGP from ClinVar; IAGP from ClinVar PMID:16199547
- COX10: IAGP from ClinVar; IAGP from ClinVar PMID:22592081
- COX15: IAGP from ClinVar; IAGP from ClinVar PMID:28492532
- CP: EXP from CTD PMID:23792645
- CPLANE1: IAGP from ClinVar PMID:25741868
- CPT1C: EXP from CTD PMID:16778180; IAGP from ClinVar
- CPT2: IAGP from ClinVar PMID:10090476
- CRKL: IAGP from ClinVar PMID:25741868
- CRYBG1: EXP from CTD PMID:22402438; IAGP from ClinVar
- CSF2: EXP from CTD PMID:11061616
- CSF3 (colony stimulating factor 3): EXP from CTD PMID:16120623; IAGP from ClinVar
- CST6: EXP from CTD PMID:22535842
- CTCF: IAGP from ClinVar PMID:25741868
- CTH: EXP from CTD PMID:25205294; IAGP from ClinVar
- CTLA4: EXP from CTD PMID:21802280 | treatment, IAGP PMID:23641913
- CTPS1: IAGP from ClinVar; IAGP from ClinVar PMID:25741868
- CTR9: IAGP from ClinVar; IAGP from ClinVar PMID:25741868
- CUBN: EXP from CTD PMID:22535842; IAGP from ClinVar; IAGP from ClinVar PMID:25741868
- CUL3: EXP from CTD PMID:22535842
- CYP1B1: EXP from CTD PMID:17145863; IAGP from ClinVar PMID:10655546
- CYP2D6: IAGP from ClinVar PMID:15159443
- DCBLD1: EXP from CTD PMID:22535842; IAGP from ClinVar
- DCC: EXP from CTD PMID:22842228; IAGP from ClinVar
- DDIT4L (DNA damage inducible transcript 4 like): EXP from CTD PMID:16778180
- DDR2: ameliorates, ISO PMID:24293323
- DEPDC5: IAGP from ClinVar; IAGP from ClinVar PMID:16199547; IAGP from ClinVar PMID:25741868
- DHCR7: IAGP from ClinVar PMID:24813812
- DIAPH1: IAGP from ClinVar; IAGP from ClinVar PMID:24033266
- DLD: IAGP from ClinVar PMID:25741868
- DLG2: EXP from CTD PMID:22535842
- DMD: IAGP from ClinVar; IAGP from ClinVar PMID:18583217
- DMXL2: IAGP from ClinVar; IAGP from ClinVar PMID:25741868
- DNAJC1: EXP from CTD PMID:22535842
- DNAJC15: EXP from CTD PMID:17145863; IAGP from ClinVar
- DNMT1: IAGP from ClinVar; IAGP from ClinVar PMID:17576681; IAGP from ClinVar PMID:28492532
- DNMT3A: IAGP from ClinVar; IAGP from ClinVar PMID:24614070
- DPYD: IAGP from ClinVar; IAGP from ClinVar PMID:10071185
- DRAP1: EXP from CTD PMID:22535842
- DSC1: EXP from CTD PMID:22197931
- DSCAML1: IAGP from ClinVar PMID:25741868
- DSP: IAGP from ClinVar PMID:16199547
- DUOX2: IAGP from ClinVar; IAGP from ClinVar PMID:33631011
- DYNC2I2: IAGP from ClinVar PMID:17576681; IAGP from ClinVar PMID:28492532
- E2F1: EXP from CTD PMID:15574415
- ECHDC1: EXP from CTD PMID:22535842
- EDA: EXP from CTD PMID:22535842
- EGLN3: IAGP from ClinVar PMID:25741868
- EHMT1: IAGP from ClinVar; IAGP from ClinVar PMID:25741868
- EHMT2 (euchromatic histone lysine methyltransferase 2): disease progression, IEP PMID:24658378
- EIF1AD: EXP from CTD PMID:22535842
- EIF4G1: IAGP from ClinVar; IAGP from ClinVar PMID:25741868
- ELAC2: IAGP from ClinVar PMID:16199547
- ELN: IAGP from ClinVar | disease progression, IEP PMID:11979070; IEP PMID:19032378
- ELP1: IAGP from ClinVar; IAGP from ClinVar PMID:25741868
- ENG: treatment, ISO PMID:23076642
- EOGT: IAGP from ClinVar; IAGP from ClinVar PMID:25741868
- EP300: EXP from CTD PMID:23698071
- EPB41: EXP from CTD PMID:17145863; IAGP from ClinVar
- EPHX3: EXP from CTD PMID:16778180
- EPO: EXP from CTD PMID:15743794
- EPOR: EXP from CTD PMID:21860424; IAGP from ClinVar
- ERBB4: EXP from CTD PMID:19718025; IAGP from ClinVar
- ERCC1: EXP from CTD PMID:21722328; IAGP from ClinVar
- ERCC2: IAGP from ClinVar; IAGP from ClinVar PMID:15982307; IAGP from ClinVar PMID:24728327; 1 more | disease progression, IAGP PMID:21390047
- ERCC5: disease progression, IAGP PMID:21390047
- ESR1: severity, IEP PMID:19153340
- ESR2: severity, IEP PMID:19153340
- EXO1: IAGP from ClinVar; IAGP from ClinVar PMID:28492532
- F12 (coagulation factor XII): IAGP from ClinVar PMID:17576681
- F2RL1: EXP from CTD PMID:17145863
- FANCA: IAGP from ClinVar; IAGP from ClinVar PMID:15643609
- FAS: IAGP from ClinVar | susceptibility, IAGP PMID:16538172
- FASLG: EXP from CTD PMID:16487513 | susceptibility, IAGP PMID:16538172
- FASN: EXP from CTD PMID:18770866; IAGP from ClinVar
- FAT4: EXP from CTD PMID:22197931; IAGP from ClinVar
- FBN1: IAGP from ClinVar; IAGP from ClinVar PMID:10533071
- FDXR: IAGP from ClinVar; IAGP from ClinVar PMID:25741868
- FERMT3: IAGP from ClinVar; IAGP from ClinVar PMID:28492532
- FHIP2A: EXP from CTD PMID:22535842; IAGP from ClinVar
- FLAD1: IAGP from ClinVar; IAGP from ClinVar PMID:28492532
- FLCN: IAGP from ClinVar PMID:15852235
- FLT1: EXP from CTD PMID:19718025; IAGP from ClinVar; IEP PMID:21730877
- FRAS1: IAGP from ClinVar PMID:25741868
- FTO: EXP from CTD PMID:23455637; IAGP from ClinVar
- FYB1: IAGP from ClinVar; IAGP from ClinVar PMID:25741868
- GAA: IAGP from ClinVar; IAGP from ClinVar PMID:25741868
- GAB2: EXP from CTD PMID:22535842
- GDF15: EXP from CTD PMID:17145863
- GGT1: disease progression, IEP PMID:6120756
- GJB2: IAGP from ClinVar PMID:12792423
- GLO1: EXP from CTD PMID:20093988
- GNA11: EXP from CTD PMID:23432625
- GNAQ: EXP from CTD PMID:23432625; IAGP from ClinVar PMID:1328859; IAGP from ClinVar PMID:23656586
- GOPC: EXP from CTD PMID:22535842
- GPAM (glycerol-3-phosphate acyltransferase, mitochondrial): EXP from CTD PMID:22535842
- GPD1: IAGP from ClinVar PMID:28492532
- GPER1: severity, IEP PMID:28467693
- GPHA2: EXP from CTD PMID:22535842
- GPT2: IAGP from ClinVar PMID:25741868
- GRHL2: IAGP from ClinVar PMID:24033266
- GRIN2A (glutamate ionotropic receptor NMDA type subunit 2A): EXP from CTD PMID:21499247; IAGP from ClinVar; IAGP from ClinVar PMID:21499247
- GRM3: EXP from CTD PMID:21946352; IAGP from ClinVar
- GSTP1: IAGP PMID:23568549
- HACE1: IAGP from ClinVar; IAGP from ClinVar PMID:25741868
- HBB: IAGP from ClinVar PMID:1353069
- HDAC2: EXP from CTD PMID:22535842; IAGP from ClinVar
- HDAC3: ISO PMID:24619412
- HDAC6: EXP from CTD PMID:22535842; IAGP from ClinVar
- HIKESHI: EXP from CTD PMID:22535842
- HK1: IAGP from ClinVar; IAGP from ClinVar PMID:25741868
- HLA-DQA1: susceptibility, IAGP PMID:16433795
- HOGA1: IAGP from ClinVar PMID:17576681
- HOXA9: EXP from CTD PMID:16778180
- HOXB13 (homeobox B13): EXP from CTD PMID:17145863
- HOXD12 (homeobox D12): EXP from CTD PMID:16778180
- HPSE: EXP from CTD PMID:22240343; IAGP from ClinVar
- HRAS: EXP from CTD PMID:30619488; IAGP from ClinVar PMID:11150980
- HS3ST5: EXP from CTD PMID:22535842
- HSPA1A: EXP from CTD PMID:26984758
- ICAM1: IAGP from ClinVar | disease progression, IEP PMID:8599446
- IER2: disease progression, IEP PMID:34611309
- IFNA1: EXP from CTD PMID:15176220
- IFNA2: EXP from CTD PMID:11135225
- IFNA5: EXP from CTD PMID:16809738
- IFNB1: EXP from CTD PMID:16928243
- IFNG (interferon gamma): EXP from CTD PMID:9794839
- IFT172: IAGP from ClinVar PMID:25741868
- IFT38: IAGP from ClinVar; IAGP from ClinVar PMID:16199547
- IFT74: IAGP from ClinVar; IAGP from ClinVar PMID:28492532
- IFT81: IAGP from ClinVar; IAGP from ClinVar PMID:25741868
- IL17D: severity, ISO PMID:31244826
- IL1RAPL1: EXP from CTD PMID:22535842; IAGP from ClinVar
- IL1RN (interleukin 1 receptor antagonist): IDA PMID:8168095
- IL2: EXP from CTD PMID:12374674
- IL21: treatment, ISO PMID:22477528
- INCENP: EXP from CTD PMID:22535842; IAGP from ClinVar
- IQCH: EXP from CTD PMID:22535842
- IREB2: IAGP from ClinVar PMID:25741868
- IRF2BP2: IAGP from ClinVar PMID:25741868
- ITCH (itchy E3 ubiquitin protein ligase): IAGP from ClinVar PMID:25741868
- ITGA7: IAGP from ClinVar; IAGP from ClinVar PMID:24033266
- ITPR1 (inositol 1,4,5-trisphosphate receptor type 1): IAGP from ClinVar; IAGP from ClinVar PMID:25741868
- JAG2: IAGP from ClinVar PMID:25741868
- JAKMIP2: EXP from CTD PMID:22842228
- JMJD6: EXP from CTD PMID:30619488; IAGP from ClinVar
- JUNB: treatment, IMP PMID:28976960
- KANSL1 (KAT8 regulatory NSL complex subunit 1): IAGP from ClinVar PMID:25741868
- KDM1A: EXP from CTD PMID:29438700
- KDM4A: EXP from CTD PMID:29438700
- KDM4B: EXP from CTD PMID:29438700; IAGP from ClinVar
- KDM4C: EXP from CTD PMID:29438700; IAGP from ClinVar
- KDM7A (lysine demethylase 7A): IMP PMID:22143793
- KDR: IAGP from ClinVar; IAGP from ClinVar PMID:25148578; IEP PMID:21730877 | disease progression, IEP PMID:15714119 | treatment, ISO PMID:12415261
- KHDRBS2: EXP from CTD PMID:21499247
- KIF18B (kinesin family member 18B): EXP from CTD PMID:31617652; IAGP from ClinVar
- KIF22: IAGP from ClinVar; IAGP from ClinVar PMID:28492532
- KIT: IAGP from ClinVar PMID:15790786; IAGP from ClinVar PMID:17259998; IAGP from ClinVar PMID:17489795; 1 more | disease progression, IEP PMID:9310959
- KLRB1 (killer cell lectin like receptor B1): EXP from CTD PMID:17295095
- KLRK1: EXP from CTD PMID:17295095
- KMT2A (lysine methyltransferase 2A): IAGP from ClinVar; IAGP from ClinVar PMID:28492532
- LACC1: IAGP from ClinVar PMID:25741868
- LAMA1: IAGP from ClinVar; IAGP from ClinVar PMID:25741868
- LAMB2: IAGP from ClinVar; IAGP from ClinVar PMID:20556798
- LCK: IAGP from ClinVar PMID:25741868
- LCT: IAGP from ClinVar; IAGP from ClinVar PMID:25741868
- LGALS3 (galectin 3): EXP from CTD PMID:23994248
- LONP1: IAGP from ClinVar PMID:28492532
- LRP1B: EXP from CTD PMID:22197931 | ameliorates, IAGP PMID:31164891
- LRP5: IAGP from ClinVar PMID:15024691
- LRRK2: IAGP from ClinVar PMID:16172858
- LTA: IAGP from ClinVar | disease progression, IEP PMID:9182821
- LXN: EXP from CTD PMID:17145863
- MAGEA1: EXP from CTD PMID:26640592
- MAGEC1: EXP from CTD PMID:22842228; IAGP from ClinVar
- MAP2K1: EXP from CTD PMID:22197931; IAGP from ClinVar PMID:18632602
- MAP2K2: EXP from CTD PMID:22197931; IAGP from ClinVar; IAGP from ClinVar PMID:24265153
- MAP3K5: EXP from CTD PMID:22197930; IAGP from ClinVar
- MAP3K6: IAGP from ClinVar PMID:25741868
- MAP3K9: EXP from CTD PMID:22197930; IAGP from ClinVar
- MAPK1: IAGP from ClinVar | treatment, IMP PMID:28976960
- MAPK14 (mitogen-activated protein kinase 14): IAGP from ClinVar | ameliorates, ISO PMID:29907597
- MARS1: IAGP from ClinVar PMID:25741868
- MC1R: EXP from CTD PMID:19578364; IAGP PMID:17434924; IAGP from ClinVar PMID:17616515; 2 more
- MDM2 (MDM2 proto-oncogene): EXP from CTD PMID:17210701
- MELTF: EXP from CTD PMID:16704991; IAGP from ClinVar
- MET: EXP from CTD PMID:29426936; IAGP from ClinVar
- MFN2: IAGP from ClinVar PMID:16043786
- MGMT: IAGP from ClinVar; ISO PMID:20182810
- MIR340: EXP from CTD PMID:25043973
- MITF: EXP from CTD PMID:25043973; IAGP from ClinVar; IAGP from ClinVar PMID:10578055; 2 more
- MLANA (melan-A): EXP from CTD PMID:26640592
- MLLT10: EXP from CTD PMID:22535842; IAGP from ClinVar
- MMP8: EXP from CTD PMID:19330028
- MORC2: IAGP from ClinVar; IAGP from ClinVar PMID:17576681
- MPST: EXP from CTD PMID:25205294
- MRPL49: EXP from CTD PMID:22535842
- MT-ND1: IAGP from ClinVar PMID:25741868
- MTAP: EXP from CTD PMID:19578364
- MTMR2: IAGP from ClinVar PMID:25741868
- MTPAP: EXP from CTD PMID:22535842; IAGP from ClinVar
- MX2: EXP from CTD PMID:21983787
- MYD88: treatment, ISO PMID:20823152
- MYH14: IAGP from ClinVar; IAGP from ClinVar PMID:24033266
- MYH3: IAGP from ClinVar; IAGP from ClinVar PMID:25741868
- MYH6: IAGP from ClinVar PMID:20656787
- MYH9: IAGP from ClinVar; IAGP from ClinVar PMID:25741868
- MYLK3 (myosin light chain kinase 3): IAGP from ClinVar PMID:25741868
- MYO1C: IAGP from ClinVar PMID:25741868
- MYO7A (myosin VIIA): EXP from CTD PMID:22535842; IAGP from ClinVar; IAGP from ClinVar PMID:16199547
- NADK2: IAGP from ClinVar PMID:28492532
- NAF1: IAGP from ClinVar; IAGP PMID:25231748
- NBEA: IAGP from ClinVar; IAGP from ClinVar PMID:25741868
- NCOR2: IAGP from ClinVar; IAGP from ClinVar PMID:25741868
- NDRG1: EXP from CTD PMID:15341671
- NDUFA13: IAGP from ClinVar PMID:25741868
- NDUFV3: IAGP from ClinVar PMID:24033266
- NEB: IAGP from ClinVar; IAGP from ClinVar PMID:25203624
- NF1: EXP from CTD PMID:25119042; IAGP from ClinVar; IAGP from ClinVar PMID:10712197; 1 more
- NFKB1: IAGP PMID:17492467
- NFKBIA: IAGP PMID:17492467
- NFKBIE: EXP from CTD PMID:26343386; IAGP from ClinVar
- NGFR: EXP from CTD PMID:30339727
- NLRP1: IAGP from ClinVar; IAGP from ClinVar PMID:25741868
- NOTCH1: IAGP from ClinVar PMID:15472075
- NPAP1: EXP from CTD PMID:22842228
- NPPA (natriuretic peptide A): EXP from CTD PMID:18004088
- NRAS: EXP from CTD PMID:22535842; IAGP from ClinVar; IAGP from ClinVar PMID:10821536; 3 more
- NT5DC1: EXP from CTD PMID:22535842
- NUF2 (NUF2 component of NDC80 kinetochore complex): disease progression, IEP PMID:27237743
- NUP205: IAGP from ClinVar; IAGP from ClinVar PMID:25741868
- NUS1: EXP from CTD PMID:22535842
- OTOF: IAGP from ClinVar PMID:18381613
- P3H1: IAGP from ClinVar PMID:25741868
- PACS2 (phosphofurin acidic cluster sorting protein 2): IAGP from ClinVar; IAGP from ClinVar PMID:25741868
- PARP1: EXP from CTD PMID:28759004
- PAX4: EXP from CTD PMID:18949370
- PAX6: EXP from CTD PMID:16778180; IAGP from ClinVar
- PCDHB8 (protocadherin beta 8): EXP from CTD PMID:21499247
- PDCD1: EXP from CTD PMID:21802280 | treatment, ISO PMID:27760326
- PEX16: IAGP from ClinVar PMID:28492532
- PHGDH: EXP from CTD PMID:21804546
- PHKA1: IAGP from ClinVar; IAGP from ClinVar PMID:15637709
- PHKA2: IAGP from ClinVar; IAGP from ClinVar PMID:17689125
- PHKG2: IAGP from ClinVar PMID:28492532
- PHYH: IAGP from ClinVar PMID:17576681
- PIGA: IAGP from ClinVar; IAGP from ClinVar PMID:10087994
- PIGG: IAGP from ClinVar PMID:28492532
- PIGT: IAGP from ClinVar; IAGP from ClinVar PMID:25741868
- PIK3CA: IAGP from ClinVar; IAGP from ClinVar PMID:15930273; IAGP from ClinVar PMID:22817889
- PIK3CD: IAGP from ClinVar; IAGP from ClinVar PMID:25741868
- PIP4K2A: EXP from CTD PMID:22535842; IAGP from ClinVar
- PKMYT1: EXP from CTD PMID:22535842; IAGP from ClinVar
- PLCB4: EXP from CTD PMID:21499247; IAGP from ClinVar
- PLXNA2: IAGP from ClinVar; IAGP from ClinVar PMID:28492532
- PMEL: EXP from CTD PMID:26640592; IAGP from ClinVar
- PMPCB: IAGP from ClinVar; IAGP from ClinVar PMID:28492532
- PNPLA8: IAGP from ClinVar PMID:25741868
- POLE: IAGP from ClinVar; IAGP from ClinVar PMID:24788313; IAGP from ClinVar PMID:25741868
- POLR3A: IAGP from ClinVar; IAGP from ClinVar PMID:16199547
- POMC: EXP from CTD PMID:24412703
- POT1 (protection of telomeres 1): EXP from CTD PMID:24686849; IAGP from ClinVar PMID:28492532
- PPARD: EXP from CTD PMID:28962521
- PPARG: EXP from CTD PMID:14512786
- PPARGC1A: IAGP from ClinVar | severity, IEP PMID:23416000
- PPIB (peptidylprolyl isomerase B): IAGP from ClinVar PMID:25741868
- PPP1R14B: EXP from CTD PMID:22535842
- PPP2R3A: IAGP from ClinVar; IAGP from ClinVar PMID:25741868
- PPP6C: EXP from CTD PMID:22842228; IAGP from ClinVar
- PRAME: EXP from CTD PMID:16179254; IEP PMID:27505074; IEP PMID:9047241
- PRDX2: EXP from CTD PMID:16778180; IAGP from ClinVar
- PREX2: IAGP from ClinVar; IAGP from ClinVar PMID:22622578
- PRSS23: EXP from CTD PMID:22535842
- PTCH1: IAGP from ClinVar; IAGP from ClinVar PMID:28492532
- PTEN: EXP from CTD PMID:10978354; IAGP from ClinVar; IAGP from ClinVar PMID:10866302; 3 more
- PTER: EXP from CTD PMID:22535842
- PTGS1: IAGP from ClinVar PMID:25741868
- PTGS2 (prostaglandin-endoperoxide synthase 2): EXP from CTD PMID:17145863
- PTK2B (protein tyrosine kinase 2 beta): EXP from CTD PMID:19718025; IAGP from ClinVar
- PTPN11: IAGP from ClinVar; IAGP from ClinVar PMID:25741868
- PTPRK: EXP from CTD PMID:22535842
- PTPRO: EXP from CTD PMID:21499247; IAGP from ClinVar
- PTPRT: IAGP from ClinVar; IAGP from ClinVar PMID:25393105
- PTS: IAGP from ClinVar PMID:36313470
- PUM1: IAGP from ClinVar; IAGP from ClinVar PMID:25741868
- QPCT: EXP from CTD PMID:17145863; IAGP from ClinVar
- RAC1: EXP from CTD PMID:22842228
- RAC2 (Rac family small GTPase 2): EXP from CTD PMID:17145863; IAGP from ClinVar
